Set: PMC11633308-NIHMS2025386-supplement-MMC1.pdf-3-ZFP_ZKSCAN7
Species: Homo sapiens
Database: Harmonizome dataset Rummagene Transcription Factor Associations 2026
Study: PMC11633308
Set type: transcription factor
Association: gene-transcription factor associations from automated text-mining of biomedical literature
Measurement: association by text-mining

Genes (20):
APEX2 BRCA1 CISD1 CISD2 CNBP CNOT4 CPSF4 CPSF4L CTCF ERI2 FUS G2E3 GIN1 GTF3C4 IGHMBP2 LIN28B MAZ MBNL1 NANOS2 PHF7
